# PMC10254355__F4

Organism: Homo sapiens
Source: Harmonizome dataset PFOCR Pathway Figure Associations 2024
Set type: pathway
Association: protein-pathway associations extracted from figures in published literature
Measurement: association by literature curation

CIN and MSI signaling pathways in colorectal epithelial cancer: A modified cartoon from KEGG depicts known activated pathways in colorectal epithelial cells (Pathway Figure Optical Character Recognition, )

Genes (15):
- APC (APC regulator of Wnt signaling pathway)
- BAD (BCL2 associated agonist of cell death)
- BAX (BCL2 associated X, apoptosis regulator)
- CCND1 (cyclin D1)
- CHUK (component of inhibitor of nuclear factor kappa B kinase complex)
- CTNNB1 (catenin beta 1)
- EGFR (epidermal growth factor receptor)
- MTOR (mechanistic target of rapamycin kinase)
- POLK (DNA polymerase kappa)
- RIOK1 (RIO kinase 1)
- SMAD2 (SMAD family member 2)
- SMAD3 (SMAD family member 3)
- SMAD4 (SMAD family member 4)
- TBK1 (TANK binding kinase 1)
- TGFBR1 (transforming growth factor beta receptor 1)

Study: PMC10254355
Link: https://pfocr.wikipathways.org/figures/PMC10254355__F4.html
